Organism: Saccharomyces cerevisiae S288C
Source: Saccharomyces Genome Database phenotype annotations

Genes whose perturbation gives this phenotype (5):
- BCY1 (cAMP-dependent protein kinase regulatory subunit BCY1): null, classical genetics, nonfermentable carbon source, similar results with glycerol PMID:2823100
- MDH1 (malate dehydrogenase MDH1): null, classical genetics, rich medium, Growth rate was reduced, but not eliminated, when tested on either minimal or rich medium with ethan PMID:9696750
- SDH6 (Sdh6p): null, classical genetics, nonfermentable carbon source PMID:19465911; null, classical genetics, nonfermentable carbon sources PMID:24954417
- SDH7 (Sdh7p): null, classical genetics, nonfermentable carbon sources PMID:24954417
- SDH8 (Sdh8p): null, classical genetics, nonfermentable carbon sources PMID:24954416

Phenotype: respiratory growth: absent (acetate)
Parent terms: is a respiratory growth: absent
